Organism: Mus musculus
Source: Rat Genome Database disease ontology annotations
Further genes annotated only to more specific terms: 660
Evidence codes: IMP mutant phenotype; ISO sequence orthology

Genes annotated directly (13):
- Ak3 (adenylate kinase 3): ISO PMID:27078856
- Arhgap44 (Rho GTPase activating protein 44): ISO PMID:36595475
- Cd40lg (CD40 ligand): ISO PMID:9450802
- Cd79b (CD79B antigen): ISO PMID:10090943; ISO PMID:10329919; ISO PMID:10516749; 1 more
- Cd86 (CD86 antigen): ISO PMID:23154584
- Il5 (interleukin 5): ISO PMID:21911837
- Irf4 (interferon regulatory factor 4): IMP PMID:23926303; ISO PMID:20123861; ISO PMID:20731705; 1 more | disease progression, IMP PMID:23897826; ISO PMID:20090783
- Mir155 (microRNA 155): ISO PMID:29658610
- Mir21a (microRNA 21a): ISO PMID:29658610
- Myc (Myc proto-oncogene, bHLH transcription factor): disease progression, ISO PMID:20956327
- Pon1 (paraoxonase 1): susceptibility, ISO PMID:26254371
- Ptpn22 (protein tyrosine phosphatase, non-receptor type 22 (lymphoid)): ISO PMID:22569400 | susceptibility, ISO PMID:23287625
- Stat3 (signal transducer and activator of transcription 3): ISO PMID:29658610

Disease: chronic lymphocytic leukemia
A lymphocytic leukemia characterized by over production of B-cells and their accumulation in bone marrow and blood.
Identifier: DOID:1040
Synonyms: B-cell chronic lymphocytic leukaemia; chronic lymphatic leukaemia; chronic lymphatic leukemia; chronic lymphocytic leukaemia; chronic lymphoid leukemia; CLL
Parent terms: is a lymphoma; is a lymphoid leukemia
Child terms with annotated genes: T-cell large granular lymphocyte leukemia (2); prolymphocytic leukemia (4); hairy cell leukemia (4); chronic lymphocytic leukemia/small lymphocytic lymphoma (595); B-Cell Chronic Lymphocytic Leukemia (65)
